# Paraventricular hypothalamic nucleus, magnocellular division

Organism: Mus musculus (genes given as human orthologs)
Source: Harmonizome dataset Allen Brain Atlas Adult Mouse Brain Tissue Gene Expression Profiles
Set type: tissue
Association: gene-tissue associations by differential expression of gene across tissues
Measurement: gene expression by in situ hybridization

High expression (917):
OXT, SEMA6C, ACSM5, UCN3, SNTB2, DNAJB9, PYROXD2, CNN2, IPO9, SLC37A1, SCAP, HM13, GNS, ERN1, SPEF2, CD93, TMED3, MAMSTR, OTP, SLC13A5, CCNC, ERP29, SPRYD7, BTLA, BTNL2,
ARHGAP27, PRELID1, BANK1, SIM1, AASDHPPT, ALDOC, GLG1, RPS2, ADAM21, CYYR1, COMMD8, CSPP1, NKAPD1, GPR101, CREB1, GFI1, ORMDL1, ZIC4, ANGPT1, TENT5A, TBCK, DHRS9, DICER1, NEU2, IL4R,
TRA2B, MARCHF7, CDH1, ATG5, RPN1, AFP, RGS5, TMEM175, ULK3, ART5, NKTR, ESR2, HNF4G, AOAH, GLB1, MAGEH1, CHAC1, SLC30A10, DNAH9, CLDN5, KIAA1328, XBP1, YY1, CFAP45, KCNA5,
MAK, BRF2, KRT8, CUTC, SIGLECL1, AATF, ZNF407, TLL2, NPHP3, NPB, HUWE1, HMMR, KCNK16, LRPAP1, EFCAB9, SARAF, CCT5, FRAT1, PUS7, PTPRH, RPL35, DNAH1, POLR1D, MICOS13, LAMA4,
CLEC1B, PTGER1, ALG6, CLCN5, AVP, MZF1, SENP7, FIGN, CSF1, SPCS2, SLC35B1, KLHL36, PDIA3, GPR50, PSPN, PRPF4, CYP21A2, CAPRIN2, MOV10, PCSK1, GPAT3, APOA5, TM7SF3, RSBN1L, LY96,
MAGOHB, SETDB1, FUCA2, FOXD4, SRPK3, PCDHA11, TCF3, PPAN, GALNS, PUSL1, TLL1, COX19, MTIF3, DHX40, LOC728763, FSCN2, CCDC82, RABIF, RDH14, HSPA5, DYNLRB1, LGALS12, ATG2B, NMUR2, THAP4,
CADM1, PRPF38A, LIMK1, STX3, KDELR2, PSMB11, RPL19, RPL10, CACFD1, CDH16, RPL23, TARBP2, CLIP2, TMX4, HSP90B1, CPA4, GALNT5, UGT2B7, ARL4A, SLC7A1, PDE6H, AGBL2, SEC61B, NTPCR, DIS3,
GPX3, PNMA5, POT1, RSPH3, TMX1, LRRC15, C14orf39, CASP4, PPWD1, ECE2, SPINK5, TCEA3, AMY2B, RRM1, ECT2, ALDOB, TEX44, PROM1, CXXC4, ATOH1, SNORC, DDX55, OIT3, DOP1A, ATP13A5,
SLC35F4, ADSS2, ASPM, PDCL3, FER1L5, DYNLT4, MESD, CANX, ATXN7L3B, LTO1, ZDBF2, A1BG, TNFRSF8, CBLN4, SAP18, MTERF3, PABPN1, GOT1L1, SOX17, CASP6, CYP2J2, ZCCHC18, LSM12, ARHGAP4, TSR2,
MAD1L1, TMEM164, IL27RA, GPLD1, CRTC3, PLA2R1, QPCTL, NLRC4, ITGB1, SNX14, IL36R, SUFU, GPR146, CFAP54, MBD6, GPX1, PDXK, GRTP1, TAF9B, MAN2C1, FAM20B, PDGFRA, ERCC3, ARFGEF3, CASD1,
GTF2H3, BSCL2, PLAC8L1, ANKRD65, BNC1, CTXN2, PGRMC1, PRKACB, AHCY, ATE1, YBX2, RPL31, ZSWIM2, HNRNPH3, PAPSS1, SLC17A9, CPB2, TNPO1, SLC49A4, ADHFE1, CRH, RER1, IFNLR1, FADS2, AIDA,
ACIN1, RCN2, GLP1R, KDM5A, MLST8, CEP112, TRO, GREB1, ACVRL1, EXOC3, WSB1, SLC26A1, REST, IGSF23, LAPTM5, TERB1, SZRD1, ANKRD2, BIRC2, EEF1D, PPP1R3A, ALX3, OTOS, SAR1A, GLYR1,
CALCR, PPP6C, SURF4, EPHB3, ZC3H14, NENF, SPATA24, PEX12, PSEN1, SRSF3, ZNF35, PLPP7, FAM120C, NADK2, HYOU1, TGIF2LX, HESX1, ZBTB26, ARVCF, C1orf54, PACC1, ERG, CEBPA, AGPAT1, ABCD1,
MFSD1, IQCB1, ZNF25, CERS5, QNG1, GALR1, KLKB1, CHML, CFAP43, ECI2, EXOSC6, EZH1, CCDC180, GABRG1, BCL3, CR2, DAPL1, N4BP2, CSF3R, FCRLA, ICAM1, CTDP1, NOTCH4, OPRM1, TAF4B,
GOLT1A, FASTKD1, FAM50A, PGRMC2, NAA35, RPS12, PPP1R14C, ANKRD1, FBXL2, MFSD2A, MAP1S, CISH, CBX7, MC4R, AGBL3, TGDS, SEC61G, PLCD3, TRAPPC14, WT1, KLHDC8B, TPMT, TMPO, ACAP1, GRIK1,
ALOX12, C14orf180, FTSJ3, AMHR2, C3AR1, ILK, ITGB3, ZSCAN20, MRGPRE, STARD3NL, BPI, UFL1, BLOC1S2, XIRP2, KIAA0040, SEC24D, PRMT1, CEP170, CSPG4, PCDH18, RBBP6, POLR1H, TMEM176B, SERINC4, AS3MT,
DTYMK, RPL30, ACADVL, RPL14, SPECC1L, TPO, SNX33, SLC6A19, HYPK, HTR2B, AMT, NNAT, EED, OR8H1, GP1BB, ALDH3A1, COG3, SHC1, ARSK, F8, SNAPC1, SETD5, SLC25A13, CLPSL2, NCOA5,
RXFP3, ACADSB, NUP205, PLD3, GJD4, RFXANK, ADGRG1, ICA1L, ETNPPL, GPR17, YOD1, ZMYM5, DARS2, DEDD, POF1B, PYGL, ABHD8, ARG2, MFSD11, FGFRL1, MAPK15, CCSER1, BAHCC1, GPR3, CNGA4,
SGMS1, DEFB116, KCTD10, ZNF519, ATG4A, THSD7B, SLC39A11, SLC29A3, ZMYM3, ZMYND15, TNFAIP3, P2RY14, GART, FLT3LG, MEMO1, SLC8A3, SPINT2, CD300LB, IL10RB, NEURL3, MAP3K21, TM2D3, PSMB4, RXFP2, MUC15,
TDRD1, ZNF280D, KEAP1, PSMD14, PRSS37, WTIP, BLTP1, AKR7A2, ASNSD1, POPDC3, COX18, CDC14B, METTL25B, RNF186, TAF6L, HOXA3, DNAH2, NAP1L3, EEF1B2, PRR23A, GPR139, RAB9A, IGSF1, PSME1, SLC25A10,
HNRNPH1, ATAD5, MAP2K3, ELF1, ATIC, SLF1, IFT27, A3GALT2, CLEC12A, LFNG, CMIP, NAPEPLD, BCL10, TP53INP1, SLCO6A1, ATP1B4, REV3L, SOD1, SFR1, ASB15, SLC13A1, RNASE2, CUBN, ZSCAN21, HIGD1B,
MDC1, POC1B, MOSMO, LEFTY2, NEU4, C16orf95, PCSK1N, TIA1, CLCA4, GBX1, ALOX15, DNAI3, LRIT2, BBX, FKTN, TCP1, N4BP1, P2RX1, FHL1, RPS3, FIGLA, PSMG1, PTPN11, TMEM52, MOSPD2,
FIS1, FNDC9, TAS2R41, GNG2, ITIH3, PLXDC2, FXYD6, GKAP1, CLVS1, CDH5, TMTC4, SGSM1, FBXO10, MAGEL2, RPS15A, PANX1, UBE2H, RRP7A, ARMCX1, TCF25, SHOC1, PLEKHA3, IFNE, FGF23, EPM2AIP1,
RBM14, CACNG4, NONO, CD163, ETFA, TEX22, RPS19, PDIA6, MR1, ASAH1, BAIAP3, TRIL, NPEPPS, EID2B, RING1, MYCL, PSMD3, ARHGEF40, HSPA13, LMBR1, TTLL8, BMP4, MANSC4, VAX1, TMEM41A,
PRIM1, GABRG2, PLPPR1, EBPL, SOX11, PCDH17, RNPC3, ZFP64, SAMD14, LTAP1, ITGA2B, SP4, TRMU, SULT6B1, GGN, TRMT1, CBLC, DYNC2H1, ADAMTS10, VPREB3, RC3H1, ENDOG, CAPN6, CST5, TM4SF20,
HOXB4, FERMT2, TMED1, UBL4B, TRAM1L1, MMP12, KRABD3, SLC7A5, GLT6D1, BIRC3, ATP13A4, CHRNA2, C1D, DERL1, SH3BP5L, RPL13, SRSF1, CCL24, MYOCD, VSIR, CD99L2, VTI1B, KCNQ1, TSLIG2, CHD1L,
DDX39A, DZIP3, DMAC2L, MYD88, TCEA2, CAPS2, MARCHF1, SOX12, GUF1, TMPRSS15, PTBP2, SLC38A11, FGF4, GTF3C2, PRSS41, SLC41A1, USP51, GABRG3, DLK1, ZMYM4, USP22, HCN3, NGB, METTL27, MRNIP,
CREB3L2, PIERCE2, MBOAT7, GP2, CHAF1B, MAJIN, FAM217B, DCAF7, OMP, UTP15, SOS2, ANKRD24, CRLS1, ADAM29, SRMS, B9D1, CIAO2A, USHBP1, ANAPC5, EIF3I, DPYS, GRAP, ASCL2, COL15A1, HCRT,
EMC6, RGS2, RBM19, FAM53C, CLDN19, FCGR2B, TSLP, CNTNAP3, TRPC5, GNA12, TBC1D8B, NR0B2, CFAP410, GLRA2, AAMP, CLPP, ATG16L2, NTSR2, UCP1, LSM2, SART1, ZBTB5, RPL11, RDH12, PARP4,
MPZL1, TMEM106C, MORF4L1, TYMS, RAB9B, SLC33A2, AKAP8, OSBPL1A, TMEM222, LOC730159, IGSF6, C18orf54, GGCX, TSPAN32, SLX9, HAP1, ACOT12, SDC3, BACE2, NHEJ1, SCG2, BMP10, POLQ, PARP8, SPMAP2L,
MTX2, FAM174C, NDUFA5, ADISSP, CHKA, ZBTB33, ZFP57, ALG5, RIMKLB, GABRQ, DDX50, HACL2, SRP72, SLC25A29, SNX4, SWI5, SMARCA4, LMAN1L, RAB3B, RPS11, PDIA4, COL4A1, PNMT, PPT1, TRABD,
LRRC36, CAPZA3, C19orf44, CIMAP2, MAST4, LCA5, NALCN, AWAT1, PTH1R, ARHGEF26, P2RY6, HOGA1, EPB41L4B, MYEF2, ADH4, RAC3, ZWINT, EPB41L4A, DDX24, TMEM119, NYNRIN, ERICH3, GTF2H2, DNAH14, PIK3IP1,
IFIT1, NRSN1, BAG2, CCNO, DAP, RHBDD2, EDNRA, CGA, PTPRN, TUBGCP5, CTH, PLA2G6, ESR1, CNOT9, CDH24, OR11H6, OSR2, ZNF565, SPG7, ASTN1, ANAPC4, CTSV, SFXN1, KDM2A, SSR1,
TP53BP1, USP11, LGALS8, MYF5, TRHR, NUDT16, SMTNL2, GPRC5C, GRPR, RCN1, ITGA10, UBE2E3, PMCH, ASIC3, EPHX2, RGCC, SNX8, ZNF692, OPRK1, PDS5B, GIMAP1-GIMAP5, ERO1A, RAB5C, TSPAN3, IFNK,
DEPDC1B, EPHX3, MARCHF3, ZMYND19, MRPS16, MTNAP1, UQCC2, ANKRD23, NR3C1, PTGES3L, FCER2, WDR1, OR4K5, RABAC1, WDR33, RHBG, TBC1D32, PRPF6, KISS1R, PRC1, SNX31, CAPN10, CRB1, ZMYM6, POLD4,
PCDHGA10, USP29, HIKESHI, SYNPO2L, LHFPL2, AVPR1A, LRRC72, SELP, CNFN, SPMIP9, GP9, CDH2, FGF7, REG4, CORO2A, NUB1, MCFD2, TRPV2, CSN2, LY6H, TACR2, MORF4L2, FGR, CARTPT, TAFAZZIN,
NOB1, ABAT, CPA3, FHL5, RPS8, GALNT16, HMBS, CD79B, IK, ADAMTS5, RUFY4, C18ORF21, KIDINS220, PRKCH, CRADD, TMOD3, CFAP100

Low expression (669):
CLEC12B, INTS6L, GNA13, RBM46, POLR2H, ACTL7A, KLHL41, BRI3, ARL6IP6, CYP2C8, STAB2, MARCHF10, MLXIP, GPR18, ZNF22, ERI2, OAZ3, MTPAP, LRRC56, ENO3, SIAH2, RBIS, FPR2, CLN8, PRXL2C,
FHIP1A, TAS2R14, KLHL6, TIPRL, ADAMTSL5, ZBTB11, SAXO4, ERF, OSR1, SPIC, JAKMIP2, POLR1F, NLRP12, FANCA, DRC9, MMP2, PDZD8, RNF144B, NTNG2, AMZ1, CCDC174, GPR150, MAMDC2, KRT36, SERTAD3,
NAPRT, TBP, TBC1D22A, RNF182, ACTRT2, TAF2, ACTC1, CYB5D2, TNNI2, AUNIP, APOBEC2, SEMA3E, SLC7A2, RANBP6, CANT1, MAGEA10, USB1, CCDC93, SLC22A25, ITPKA, ATG14, IKZF5, FAM111A, HMGCL, KRT76,
ARMC3, ZNF316, RAB11B, TIRAP, MRC2, FKBP7, TMEM37, COQ8A, SLC25A37, PRKD2, PLIN3, LRRK1, TPX2, ATP6V1G3, DHPS, REN, IER5, ZNF469, ZNF526, MZT1, UBIAD1, RABEP2, CDX4, EFL1, SMCR8,
TMEM60, POP1, OLIG2, ABCA6, ANKRD33B, CD2, MKNK2, UBAP1, PPIE, ZC3H4, B4GALNT3, TIMM21, PABPC1L, MIEF1, HLTF, UBE2B, SIGMAR1, GML, ABCD2, FILIP1L, TFDP2, LRBA, USH1C, SYNDIG1L, C8orf58,
CHD9, GLRX3, MFSD8, PLPP6, RRP1B, GXYLT2, MANEA, DNA2, MAX, UEVLD, FAF1, ERICH6B, ZNF613, NDUFV1, DEPDC1, CDC42BPB, ST8SIA5, PLEKHO1, TMEM69, MRO, OCSTAMP, CELA2A, MCM5, CCNG2, SEC14L4,
EXOC2, KCNAB3, SCX, URB1, DDX19A, E2F4, APOA4, RAB23, RBPJ, CFL1, NR6A1, AP5Z1, FAM228B, AIRE, ACTA1, FAM219B, AHNAK2, LAMA5, ZBTB43, TMEM97, ECM1, RIPK1, LOC101928761, EPPK1, PRR14L,
FBXL14, LCP2, SYAP1, CDC37, HSPB1, PIBF1, SPATA18, ACBD6, CFAP251, BACC1, CBY2, SLC4A10, PFKFB1, GNB5, ZBTB18, SPDL1, GCDH, ABCC1, PGAP3, HYAL2, HOXB9, MAN2A2, PXMP4, F13B, SESN2,
TNNI3K, METTL14, PRAM1, ZNF710, SKI, VTI1A, MSH3, WDR44, A4GNT, NOL8, ARAP3, RECQL, RANBP3, CCR7, AOPEP, HYKK, SCFD2, CRTAM, TBX19, MUTYH, LACTB, SNX17, SNF8, EHMT2, RBPJL,
KIAA1614, HPD, ZFTRAF1, IGFBP6, DLGAP2, EQTN, MARK2, CHCHD7, ACOT1, C16orf86, XPOT, ZNF672, B3GNT4, AK9, INSC, SLITRK5, POFUT1, VNN1, HNRNPH2, ULK4, FBXO27, ABLIM2, CALN1, UPK1B, ARHGAP15,
LALBA, ICAM4, SOCS4, GGT6, NUDT17, CRISPLD2, PTPMT1, UBR7, TMEM42, STAT5A, PLSCR5, DAZAP2, BLNK, SLC25A21, TMEM253, TRIAP1, WRAP53, ARFRP1, CD226, SP7, EPG5, LYSET, VAMP8, DOK4, HORMAD2,
HSD3B2, TTLL6, KLC3, HSPB6, ACTG2, RXFP4, THEM6, MINDY2, HOXD1, PLK1, STAP2, BMP6, C6orf163, NUMB, EFCAB7, FSIP1, GFRA4, CSRNP1, RCOR1, UTS2R, DCP2, F2RL3, SFTPD, ORC6, HFE,
MYOC, DDX20, WDR70, PTCHD4, SAP30BP, TMEM170A, SPTY2D1, TFIP11, TBR1, RTF2, GP1BA, ASGR1, RASA3, BOP1, PHLDA2, PDZK1IP1, SPATA3, DPP7, TRMO, NDUFA1, SLC37A4, ZIK1, LRIT1, COQ6, SLC36A3,
CTBS, TUSC1, INSM2, TRAF2, MCU, CCDC14, OVOS2P, RARA, HS6ST1, SNX7, LAMTOR3, STX6, IPPK, CLMB, THOP1, AQP11, CKM, CACNA1S, ENTPD7, PLA2G4B, ADCY9, CFAP221, DFFA, HSD17B1, RUNDC1,
GPR143, HOXB5, TNFSF4, POLR3G, EIF3K, GBGT1, ASPRV1, STAC, C1orf159, PADI3, EXOC6B, PDLIM4, SLCO5A1, TASL, ACOX2, TMEM140, PSENEN, CLIP1, TOMM70, CEP76, PGAP6, NPR3, PTAFR, LDLRAP1, PORCN,
BMP5, GINS3, WDR73, TEX46, KDM7A, SLC7A6OS, FNBP4, GDNF, SFTPA1, SEPTIN12, CCDC102A, CPD, PPP4R3B, SHB, MYO6, TRIM33, TOMM34, GAL3ST4, ANXA1, ANKH, SMAD3, PRADC1, ATP5MF-PTCD1, KLHL31, DUSP28,
CHAD, BRAF, KCNA2, LRRC14B, SYTL1, MOCOS, IRF2, SUGT1, CCDC85B, IL11RA, SLC7A14, RBBP8, GPAM, S100A9, TMEM116, PABPC1, MAP3K13, PRICKLE3, HSPBAP1, PYCR1, ARAP2, CYREN, AKT2, TAAR2, ZDHHC3,
CYGB, OTUD6B, MAN2A1, MAB21L3, SLC13A4, TRAF3, PSRC1, INSYN1, STX19, IL1RAPL2, RBAK, CLVS2, CCNI, DLX5, ORC1, DIRAS2, RNMT, COL8A1, ALG1, SRPK1, CHIT1, RASSF6, SACK1F, PXMP2, WASF3,
NR4A1, SLC19A3, ATP6V1B1, ARID4B, KLHL27, ZFAND1, CCL13, TRMT61A, THOC7, SF3B5, C9orf50, CCDC157, HOATZ, STMND1, PRM3, TGFBR2, BCL2L15, FBXO2, RBM28, JSRP1, RABGEF1, SELENOT, OTC, SEPTIN6, GJB1,
H2AJ, CFAP298, KCNC3, SLC25A53, TMEM177, TSGA10, ZDHHC8, LIG4, FLT4, ZBP1, ESF1, IGFN1, TEP1, ARHGAP10, UGT2A3, FAABTP, UBQLN3, SSC4D, MTHFD1L, RAB6B, BRCC3, CABLES2, KCNA1, CLIC3, C12orf56,
SOFU1, TMEM230, PINX1, LGI2, KANK4, F9, TTC23, NDUFS4, CSGALNACT1, MOB3C, MYO5B, C9orf43, IFT20, ZWILCH, KCNK6, NPM2, CCDC12, CACTIN, POU2F3, CLRN1, CFAP69, DPPA5, ZBTB38, MGST3, PDGFB,
R3HCC1L, SMG8, TDRP, FITM2, ANKRD33, CPS1, TWIST1, ZDHHC18, HNF1B, FBXW9, CFAP70, DHDH, RBM26, EIF5B, ITGB4, FUT1, PSMB10, TMC5, DBP, TMED7, RPA3, SCGB1A1, C8orf82, GTPBP10, BOLA3,
GARIN5B, HERPUD2, RAP1GAP2, ECM2, YEATS4, APAF1, LTB, GK5, C2CD3, CYP2S1, MLXIPL, MRPL41, PLEK, STX8, ABCB8, ZNF275, KCNA3, TAS2R38, ADRA1D, BRI3BP, C16orf90, KCNG4, SLC30A8, NPAS4, HAPLN1,
PIP4K2A, AP3S1, UBE2G1, PHF10, LPAR2, MRPL11, SNAI3, DHX37, SOX30, NLRP6, TGFBR3, EGR2, CPA2, CRYGD, FCSK, ASCC1, NUFIP2, CNKSR1, HAUS7, DLGAP4, MYBL2, ITGB1BP1, GTF2E2, TCEAL5, NPHS1,
SNAP23, BAZ1A, PHLDB1, SUZ12, BARX1, C3orf62, C1QBP, LRRN4, CREB3L4, RBPMS2, LPXN, WARS2, ZNF217, CFAP91, ECSIT, TCN2, ABHD17A, SLC25A5, ARC, SLC60A2, HMX2, SYCE2, ACY3, RASSF3, ARL13A,
GPSM3, TTC9, NFKBID, RNF4, RCOR2, ZAR1, PTPRE, FBXO31, PTER, TEX55, PSKH1, SUCLG2, MUSTN1, GPR174, C19orf67, AIRIM, GEMIN8, CUL9, SPRY3, ASF1A, PSPH, UNC50, LYPLA2, WARS1, TOB2,
NAPSA, NIBAN2, SUPT4H1, KCNJ11, C1R, JARID2, ECRG4, ENPP2, ZNF322, TLX3, PEBP1, CLEC4F, TATDN1, POP5, TSFM, ACOT9, ZNF646, BCKDHB, MNAT1
